GO term: negative regulation of bile acid secretion
Species: Homo sapiens
Database: Gene Ontology annotations
Description: Any process that stops, prevents or reduces the frequency, rate or extent of the controlled release of bile acid from a cell or a tissue.
Identifier: GO:0120190
Parent terms: is a negative regulation of organic acid transport; is a negative regulation of secretion; is a regulation of bile acid secretion
Regulates: negatively regulates bile acid secretion
Aspect: biological process
Evidence codes: IDA direct assay; IEA electronic annotation

Genes annotated directly (2):
- MIR33A (microRNA 33a): involved in, IDA (occurs in hepatocyte) PMID:22767443
- TNF (tumor necrosis factor): involved in, IEA
